Hypocholesterolemia
Homo sapiens, Enrichr library GeDiPNet 2023

Set type: genes associated with a disease
Resource: http://gedipnet.bicnirrh.res.in/

Genes (11):
ABCA1, DHCR7, FLCN, SAR1B, CCT5, UBE3B, PEX12, PCSK9, MSMO1, HSD3B7, PMM2
